Gene set: Nephrocalcinosis
Species: Homo sapiens
Database: Enrichr library DisGeNET
Set type: genes associated with a disease
Resource: https://www.disgenet.org

Genes (58):
- AGXT (alanine--glyoxylate aminotransferase)
- ALPL (alkaline phosphatase, biomineralization associated)
- AP3B1 (adaptor related protein complex 3 subunit beta 1)
- ATP6V0A4 (ATPase H+ transporting V0 subunit a4)
- BSND (barttin CLCNK type accessory subunit beta)
- CASR (calcium sensing receptor)
- CDC73 (cell division cycle 73)
- CDKN1C (cyclin dependent kinase inhibitor 1C)
- CLCN5 (Cl-/H+ antiporter 5)
- CLCNKB (chloride voltage-gated channel Kb)
- CLDN16 (claudin 16)
- CLDN19 (claudin 19)
- CLPB (ClpB family mitochondrial disaggregase)
- COL4A3 (collagen type IV alpha 3 chain)
- CYP24A1 (cytochrome P450 family 24 subfamily A member 1)
- CYP27B1 (cytochrome P450 family 27 subfamily B member 1)
- CYP2R1 (cytochrome P450 family 2 subfamily R member 1)
- FAH (fumarylacetoacetate hydrolase)
- FAM20A (FAM20A golgi associated secretory pathway pseudokinase)
- GCM2 (GCM transcription factor 2)
- GNA11 (G protein subunit alpha 11)
- GRHPR (glyoxylate and hydroxypyruvate reductase)
- H19 (H19 imprinted maternally expressed transcript)
- H19-ICR
- HNF4A (hepatocyte nuclear factor 4 alpha)
- HOGA1 (4-hydroxy-2-oxoglutarate aldolase 1)
- HPS1 (HPS1 biogenesis of lysosomal organelles complex 3 subunit 1)
- HSD11B2 (hydroxysteroid 11-beta dehydrogenase 2)
- IGF2 (insulin like growth factor 2)
- KCNJ1 (potassium inwardly rectifying channel subfamily J member 1)
- KCNQ1 (potassium voltage-gated channel subfamily Q member 1)
- KCNQ1OT1 (KCNQ1 opposite strand/antisense transcript 1)
- MEN1 (menin 1)
- MRGPRF (MAS related GPR family member F)
- MYO5B (myosin VB)
- NSD1 (nuclear receptor binding SET domain protein 1)
- OCRL (OCRL inositol polyphosphate-5-phosphatase)
- PEX3 (peroxisomal biogenesis factor 3)
- PHEX (phosphate regulating endopeptidase X-linked)
- PIGT (phosphatidylinositol glycan anchor biosynthesis class T)
- POMC (proopiomelanocortin)
- PTH (parathyroid hormone)
- PTH1R (parathyroid hormone 1 receptor)
- RBFOX2 (RNA binding fox-1 homolog 2)
- SBDS (SBDS ribosome maturation factor)
- SDS (serine dehydratase)
- SLC12A1 (solute carrier family 12 member 1)
- SLC12A3 (solute carrier family 12 member 3)
- SLC26A1 (solute carrier family 26 member 1)
- SLC26A3 (solute carrier family 26 member 3)
- SLC34A1 (solute carrier family 34 member 1)
- SLC34A3 (solute carrier family 34 member 3)
- SLC4A1 (solute carrier family 4 member 1 (Diego blood group))
- STX3 (syntaxin 3)
- TRPM6 (transient receptor potential cation channel subfamily M member 6)
- TRPV5 (transient receptor potential cation channel subfamily V member 5)
- VIPAS39 (VPS33B interacting protein, apical-basolateral polarity regulator, spe-39 homolog)
- VPS33B (VPS33B late endosome and lysosome associated)
